DNA-binding transcription factor activity, RNA polymerase II-specific
Candidozyma auris, Gene Ontology annotations

A DNA-binding transcription factor activity that modulates the transcription of specific gene sets transcribed by RNA polymerase II.

Identifier: GO:0000981
Synonyms: RNA polymerase II transcription factor activity, sequence-specific DNA binding; RNA polymerase II transcription factor activity, sequence-specific transcription regulatory region DNA binding; sequence-specific DNA binding RNA polymerase II transcription factor activity
Parent terms: is a DNA-binding transcription factor activity
Child terms with annotated genes: DNA-binding transcription activator activity, RNA polymerase II-specific (6)
Aspect: molecular function
Evidence codes: IEA electronic annotation

Genes annotated directly: enables, IEA (147):
B9J08_000095, B9J08_000096, B9J08_000348, B9J08_000414, B9J08_000451, B9J08_000710, B9J08_000791, B9J08_000793, B9J08_000794, B9J08_000805, B9J08_000902, B9J08_000939, B9J08_000988, B9J08_001004, B9J08_001107, B9J08_001232, B9J08_001285, B9J08_001367, B9J08_001371, B9J08_001524, B9J08_001539, B9J08_001569, B9J08_001595, B9J08_001620, B9J08_001786,
B9J08_001787, B9J08_001789, B9J08_001920, B9J08_002057, B9J08_002136, B9J08_002169, B9J08_002170, B9J08_002190, B9J08_002217, B9J08_002238, B9J08_002279, B9J08_002326, B9J08_002448, B9J08_002576, B9J08_002628, B9J08_002674, B9J08_002687, B9J08_002710, B9J08_002748, B9J08_002853, B9J08_002891, B9J08_002924, B9J08_002930, B9J08_003227, B9J08_003269,
B9J08_003301, B9J08_003407, B9J08_003479, B9J08_003712, B9J08_003752, B9J08_003772, B9J08_003966, B9J08_003992, B9J08_004334, B9J08_004421, B9J08_004458, B9J08_004861, B9J08_004883, B9J08_005107, B9J08_005155, B9J08_005317, B9J08_005438, CJI97_000100, CJI97_000101, CJI97_000271, CJI97_000348, CJI97_000414, CJI97_000451, CJI97_000594, CJI97_000711,
CJI97_000792, CJI97_000794, CJI97_000795, CJI97_000806, CJI97_000920, CJI97_000957, CJI97_001007, CJI97_001024, CJI97_001080, CJI97_001237, CJI97_001321, CJI97_001374, CJI97_001499, CJI97_001565, CJI97_001592, CJI97_001611, CJI97_001612, CJI97_001690, CJI97_001715, CJI97_001741, CJI97_001770, CJI97_001781, CJI97_001867, CJI97_001992, CJI97_002120,
CJI97_002248, CJI97_002327, CJI97_002447, CJI97_002448, CJI97_002450, CJI97_002579, CJI97_002581, CJI97_002681, CJI97_002727, CJI97_002739, CJI97_002763, CJI97_002802, CJI97_002909, CJI97_002947, CJI97_002998, CJI97_003003, CJI97_003004, CJI97_003302, CJI97_003344, CJI97_003376, CJI97_003482, CJI97_003553, CJI97_003658, CJI97_003786, CJI97_003826,
CJI97_003844, CJI97_003963, CJI97_004031, CJI97_004365, CJI97_004416, CJI97_004484, CJI97_004522, CJI97_004569, CJI97_004591, CJI97_004632, CJI97_004633, CJI97_005191, CJI97_005239, CJI97_005401, CJI97_005521, MRR1, MRR1b, MRR1c, TAC1a, TAC1b, UME6, UPC2

Further genes annotated to more specific terms (4):
B9J08_000234 B9J08_001300 B9J08_004457 B9J08_002912
